Human coronavirus HKU1 Leader protein (gene: orf1ab)
Homo sapiens, Enrichr library Virus-Host PPI P-HIPSTer 2020

Set type: human proteins that interact, or are predicted to interact, with a virus or viral protein
Resource: http://phipster.org/

Genes (13):
ATM, BRCA1, GRB2, SFN, SRC, STAT1, STAT3, YWHAB, YWHAE, YWHAG, YWHAH, YWHAQ, YWHAZ
